iron coordination entity transport
Pseudomonas aeruginosa PAO1, Gene Ontology annotations

The directed movement of an iron coordination entity into, out of or within a cell, or between cells, by means of some agent such as a transporter or pore.

Identifier: GO:1901678
Parent terms: is a iron ion transport
Child terms with annotated genes: heme transport (8); siderophore transport (30); siderophore-iron import into cell (35)
Aspect: biological process
Evidence codes: IEA electronic annotation

Genes annotated directly (1):
- fepB (iron-enterobactin transporter periplasmic binding protein): involved in, IEA

Further genes annotated to more specific terms (42):
ccmA ccmB ccmC ccmF fecA femA femI fepC fepD fepG fiuA foxA fptA fpvA fpvB hasR oprC PA0151 PA0434 PA0781 PA1302 PA1322 PA1365 PA1478 PA1613
PA1922 PA2033 PA2289 PA2911 PA2914 PA3268 PA4156 PA4514 PA4675 PA4707 PA4837 PA4897 pfeA phuR pirA tonB tonB2
